GO term: negative regulation of translational initiation
Species: Escherichia coli K-12
Database: Gene Ontology annotations
Description: Any process that stops, prevents, or reduces the frequency, rate or extent of translational initiation.
Identifier: GO:0045947
Synonyms: down regulation of translational initiation; down-regulation of translational initiation; downregulation of translational initiation
Parent terms: is a regulation of translational initiation; is a negative regulation of translation
Regulates: negatively regulates translational initiation
Child terms with annotated genes: negative regulation of cytoplasmic translational initiation (1)
Aspect: biological process
Evidence codes: IDA direct assay; IEA electronic annotation; IEP expression pattern; IMP mutant phenotype

Genes annotated directly (8):
- thiC (phosphomethylpyrimidine synthase): involved in, IEP PMID:38864595
- rpsD (30S ribosomal subunit protein S4): acts upstream of or within, IDA PMID:6445562
- rplA (50S ribosomal subunit protein L1): acts upstream of or within, IDA PMID:6354472
- ratA (ribosome association toxin RatA): acts upstream of or within, IMP PMID:21323758
- thrS (threonine--tRNA ligase): acts upstream of or within, IMP PMID:3930755
- raiA (ribosome-associated inhibitor A): involved in, IDA PMID:15502846
- yoeB (ribosome-dependent mRNA interferase toxin YoeB): acts upstream of or within, IDA PMID:19124462
- csrA (carbon storage regulator): involved in, IEA

Further genes annotated to more specific terms (1):
- rpmE (50S ribosomal subunit protein L31)
